Organism: Homo sapiens
Source: Gene Ontology annotations
Aspect: molecular function
Evidence codes: IEA electronic annotation

Genes annotated directly (1):
- TRMT61B: enables, IEA

Further genes annotated to more specific terms (4):
TRMT13, TRMT10C, TRMT61A, TRMO

GO term: tRNA (adenine) methyltransferase activity
Catalysis of the reaction: S-adenosyl-L-methionine + tRNA = S-adenosyl-L-homocysteine + tRNA containing methyladenine.
Identifier: GO:0016426
Parent terms: is a tRNA methyltransferase activity; is a S-adenosylmethionine-dependent methyltransferase activity
Child terms with annotated genes: tRNA (L-threonylcarbamoyladenosine(37)-C2) methyltransferase activity (1); tRNA (cytidine(4)/adenine(4)-2'-O-ribose)-methyltransferase activity (1); tRNA (adenine(9)-N1)-methyltransferase activity (1); tRNA (adenine(58)-N1)-methyltransferase activity (2)
